GO term: ribonuclease P complex
Species: Saccharomyces cerevisiae S288C
Database: Gene Ontology annotations
Description: A ribonucleoprotein complex that catalyzes cleavage of the leader sequence of precursor tRNAs (pre-tRNAs), generating the mature 5' end of tRNAs.
Identifier: GO:0030677
Synonyms: RNase P complex
Parent terms: is a endoribonuclease complex; is a ribonucleoprotein complex
Child terms with annotated genes: mitochondrial ribonuclease P complex (2); multimeric ribonuclease P complex (11)
Aspect: cellular component
Evidence codes: IBA biological aspect of ancestor; IDA direct assay; IEA electronic annotation

Genes annotated directly (4):
- POP4 (RNase P/RNase MRP complex subunit): part of, IDA PMID:9085845; IEA; IBA
- RPR1 (ncRNA): part of, IEA
- POP5 (RNA-binding protein POP5): part of, IEA
- RPM2 (ribonuclease P): part of, IDA PMID:8366116

Further genes annotated to more specific terms (9):
- POP1 (ribonuclease P/MRP protein subunit POP1)
- POP3 (Pop3p)
- POP6 (ribonuclease P/MRP protein subunit POP6)
- POP7 (ribonuclease P/MRP protein subunit POP7)
- POP8 (ribonuclease P)
- RPM1 (ncRNA)
- RPP1 (RNA-binding RNA processing protein RPP1)
- RPR2 (ribonuclease P protein subunit RPR2)
- SNM1 (Snm1p)
